Disease: Silverman-Handmaker type dyssegmental dysplasia
Species: Homo sapiens
Database: Rat Genome Database disease ontology annotations
Description: An osteochondrodysplasia characterized by short-limbed dwarfism, anisospondyly, and neonatal lethality that has material basis in autosomal recessive inheritance of homozygous or compound heterozygous mutation in the gene encoding perlecan (HSPG2) on chromosome 1p36.
Identifier: DOID:0090032
Synonyms: anisospondylic camptomicromelic dwarfism; anisospondylic camptomicromelic dwarfism, Silverman-Handmaker type; DDSH; Dyssegmental dwarfism; Dyssegmental Dwarfism, Silverman-Handmaker Type; dyssegmental dysplasia
Parent terms: is a autosomal recessive disease; is a osteochondrodysplasia; is a Dwarfism
Evidence codes: EXP inferred from experiment; IAGP association of genotype and phenotype; ISS sequence or structural similarity

Genes annotated directly (1):
- HSPG2 (heparan sulfate proteoglycan 2): EXP from CTD PMID:11279527; IAGP from ClinVar; IAGP from OMIM; 6 more
